microRNA set: APRT
Species: Homo sapiens
Database: miEAA, NPInter mature

microRNAs (32):
- hsa-miR-1197
- hsa-miR-1249-3p
- hsa-miR-125a-3p
- hsa-miR-125b-5p
- hsa-miR-1271-3p
- hsa-miR-143-3p
- hsa-miR-15b-5p
- hsa-miR-184
- hsa-miR-185-3p
- hsa-miR-205-5p
- hsa-miR-214-5p
- hsa-miR-296-3p
- hsa-miR-324-3p
- hsa-miR-339-5p
- hsa-miR-370-3p
- hsa-miR-378a-5p
- hsa-miR-378b
- hsa-miR-378c
- hsa-miR-378d
- hsa-miR-378e
- hsa-miR-378f
- hsa-miR-378h
- hsa-miR-422a
- hsa-miR-4306
- hsa-miR-4319
- hsa-miR-4644
- hsa-miR-4770
- hsa-miR-486-3p
- hsa-miR-6088
- hsa-miR-665
- hsa-miR-9-5p
- hsa-miR-96-5p
